Disease: succinic semialdehyde dehydrogenase deficiency
Species: Homo sapiens
Database: Alliance of Genome Resources disease annotations
Description: A gamma-amino butyric acid metabolism disorder that is characterized by a deficiency of succinic semialdehyde dehydrogenase resulting in elevated levels of gamma-hydroxybutyric acid.
Identifier: DOID:0060175
Synonyms: 4-hydroxybutyric aciduria; 4-hydroxybutyricaciduria; GABA metabolic defect; gamma-hydroxybutyric acidemia; gamma-hydroxybutyric aciduria; SSADH
Parent terms: is a gamma-amino butyric acid metabolism disorder; is a Developmental Disabilities; is a amino acid metabolic disorder
Evidence codes: IAGP association of genotype and phenotype

Associated genes (1):
- ALDH5A1 (aldehyde dehydrogenase 5 family member A1): implicated, IAGP
